Organism: Homo sapiens
Source: Enrichr library Transcription Factor PPIs
Set type: proteins that physically interact with the named protein or belong to its complex

Genes (387):
AADAC, ACLY, AIRE, ALL1, ANTXR1, APEX1, APPL1, AQR, ARID1A, ARID4A, ARID4B, ARRB2, ATF3, ATR, AURKA, BAHD1, BANF1, BAZ1B, BCL11B, BCL2L11, BCL6, BCL7B, BLOC1S1, BMAL1, BRCA1,
BRCA2, BRMS1, BRMS1L, BUB3, CABIN1, CAMK1, CBFA2T3, CBX7, CCND1, CDC20, CDH1, CDK2AP1, CDK2AP2, CDK7, CDK8, CDKN1A, CDYL, CEBPA, CHAF1A, CHD3, CHD4, CHD5, CIAO1, CIITA, CIRSR,
CLIP3, CLK3, CLOCK, CREB1, CREBBP, CRY1, CSNK1E, CSNK2A1, CSNK2A2, CTBP1, CTBP2, CTNNB1, CTNNBL1, CUL1, CWC22, CXXC1, DAXX, DDX17, DDX20, DDX5, DDX53, DEK, DELEC1, DLG4, DMAP1,
DNAJC5B, DNMT1, DNMT3B, DNTTIP1, DPY30, DUSP6, DYNLL1, E2F1, E2F4, EED, EGFR, EHMT1, EHMT2, EID2, ELAVL1, ELF4, EP300, ESCO1, ESCO2, ESR1, ESRRB, EWSR1, EZH2, FAM50B, FKBP3,
FOS, FOSB, FOXP3, FSD1L, GADD45G, GATA1, GATA4, GATAD2A, GATAD2B, GFI1, GFI1B, GLI1, GSE1, GTF2I, GTF3C3, GTF3C4, H3-4, H3C1, H4C16, HCFC1, HDAC1, HDAC7, HDAC9, HDGF, HELLS,
HIF1A, HIF1AN, HIRA, HMG20A, HMG20B, HMGA1, HNRNPK, HOPX, HOXA11, HR, HRAS, HSF1, HSPA4, IFRD1, IKBKE, IKZF1, IKZF2, IKZF3, IKZF4, ING1, ING2, IRS1, JDP2, JUN, KAT2A,
KAT5, KAT6A, KAT8, KDM1A, KDM3A, KDM5A, KDM5B, KDM5C, KLF4, KLF5, LMO4, MACROH2A1, MAD1L1, MAF, MAFK, MBD1, MBD2, MBD3, MBD3L1, MBD3L2, MBD4, MBTPS1, MDM2, MECP2, MEN1,
MET, MIDEAS, MIER1, MIER2, MIER3, MORF4L1, MORF4L2, MTA1, MTA2, MTA3, MXD1, MYBBP1A, MYBL2, MYC, MYCN, NANOG, NCOA3, NCOR2, NEDD8, NFATC1, NFKB1, NFKBIA, NONO, NPM1, NR2C1,
NR2E1, NR3C1, NRAS, NRIP1, NSD2, NUDT21, OVOL1, PA2G4, PADI4, PAK1, PARK7, PARP1, PARP12, PARP14, PARP16, PDX1, PELP1, PER1, PER2, PHB2, PHC1, PHC2, PHF21A, PIAS1, PIAS4,
PIK3C2G, PIR, PKIB, PLK1, PLK2, PLK4, PML, POLR2E, POLR2G, POU5F1, PPARD, PPARGC1B, PPAT, PPIL1, PPIL2, PPM1B, PPM1F, PPM1L, PPP1R8, PPP6R3, PRDM1, PRDM16, PRDM4, PRKCB, PRKCE,
PRKCI, PSMA3, PSMA4, PTMA, RAC1, RANBP2, RARA, RASA2, RASA3, RASA4, RB1, RBBP4, RBBP7, RBL1, RBP1, RCOR1, RCOR2, RCOR3, RELA, REPIN1, RERE, REST, RFX5, RFXANK, RLIM,
RNF2, RREB1, RUNX1, RUNX1T1, RUNX3, RUVBL2, SALL1, SALL4, SAP130, SAP25, SAP30, SAP30L, SATB1, SENP1, SERPINH1, SETDB1, SFPQ, SIN3A, SIN3B, SIRT1, SIRT7, SMAD2, SMAD4, SMAD7, SMAD9,
SMARCA2, SMARCA4, SMARCA5, SMARCAD1, SMARCB1, SMARCC1, SMARCC2, SMARCE1, SMC3, SMN1, SMURF1, SMYD1, SNAI1, SNAI2, SNAI3, SNW1, SOX2, SP1, SP3, SPEN, SRA1, SRSF2, SRSF9, SS18, SS18L1,
SSPN, SSX2, STAT3, STK3, SUDS3, SUMO1, SUMO2, SUPT5H, SUV39H1, SUZ12, SYK, TAAR6, TAB2, TAF6, TAL1, TAT, TBX3, TCF19, TCF3, TCF7L2, TET1, TET2, TFAP4, TFCP2, TFCP2L1,
THRA, THRB, TNF, TOP2A, TOP2B, TP53, TP73, TSC22D3, TWIST1, UBC, UBE2E2, UBE2H, UHRF1, USP9Y, VDR, VHL, VPS37A, WFDC12, WIZ, WNT2, YAF2, YY1, YY1AP1, ZBTB16, ZBTB7A,
ZEB2, ZFAND1, ZFP1, ZFPM1, ZFPM2, ZMYM2, ZMYM3, ZNF217, ZNF239, ZNF318, ZNF461, ZNF526

Set: HDAC2
